Organism: Mus musculus
Source: CellMarker 2.0
Tissue: Heart muscle
Condition: normal

Marker genes (4):
- Mybpc3 (myosin binding protein C, cardiac): experiment (PMID 34335976)
- Pdlim5 (PDZ and LIM domain 5): experiment (PMID 34335976)
- Postn (periostin, osteoblast specific factor): experiment (PMID 34905511)
- Tnnt2 (troponin T2, cardiac): experiment (PMID 34335976)

Cell type: Myofibroblast, Heart muscle
Cell Ontology: CL:0000186
Papers: Ablation of lncRNA Miat attenuates pathological hypertrophy and heart failure. Theranostics 2021 (PMID 34335976) | Smad7 effects on TGF-β and ErbB2 restrain myofibroblast activation and protect from postinfarction heart failure. The Journal of clinical investigation 2021 (PMID 34905511)
